Organism: Homo sapiens
Source: DisGeNET, all sources
Class: Mental or Behavioral Dysfunction

Score 0.1 to 0.3 (25):
COMT SLC25A4 ARVCF ATP2A2 CHRNA7 CLCN4 DNMT3A FLI1 GP1BB MECP2 POLG RPS6KA3 RREB1 SMPD1 TBX1 HIRA UFD1 USP8 SEC24C POLG2 RRM2B TWNK CDH23 FA2H JMJD1C

Score below 0.1, mostly text-mined (101):
- TH (tyrosine hydroxylase)
- DRD3 (dopamine receptor D3)
- MAOA (monoamine oxidase A)
- BDNF (brain derived neurotrophic factor)
- HTR2A (5-hydroxytryptamine receptor 2A)
- DRD2 (dopamine receptor D2)
- DRD4 (dopamine receptor D4)
- SLC6A4 (solute carrier family 6 member 4)
- PLA2G1B (phospholipase A2 group IB)
- ERDA1 (expanded repeat domain, CAG/CTG 1)
- BRD1 (bromodomain containing 1)
- DAO (D-amino acid oxidase)
- DDC (dopa decarboxylase)
- DRD1 (dopamine receptor D1)
- GABRA5 (gamma-aminobutyric acid type A receptor subunit alpha5)
- GRM3 (glutamate metabotropic receptor 3)
- HTR1F (5-hydroxytryptamine receptor 1F)
- HTR2C (5-hydroxytryptamine receptor 2C)
- MAFD1 (major affective disorder 1)
- MAFD2 (major affective disorder 2)
- PFKL (phosphofructokinase, liver type)
- S100B (S100 calcium binding protein B)
- SLC6A3 (solute carrier family 6 member 3)
- YWHAZ (tyrosine 3-monooxygenase/tryptophan 5-monooxygenase activation protein zeta)
- DTNBP1 (dystrobrevin binding protein 1)
- PLB1 (phospholipase B1)
- DGKH (diacylglycerol kinase eta)
- MAFD4 (Major affective disorder 4)
- MAFD6 (Major affective disorder 6)
- TSNAX-DISC1 (TSNAX-DISC1 readthrough (NMD candidate))
- ADARB1 (adenosine deaminase RNA specific B1)
- ADORA1 (adenosine A1 receptor)
- ADRB2 (adrenoceptor beta 2)
- GRK3 (G protein-coupled receptor kinase 3)
- AGT (angiotensinogen)
- ANK3 (ankyrin 3)
- ATP1A3 (ATPase Na+/K+ transporting subunit alpha 3)
- ATP1B3 (ATPase Na+/K+ transporting subunit beta 3)
- CACNA1C (calcium voltage-gated channel subunit alpha1 C)
- CRH (corticotropin releasing hormone)
- ACE (angiotensin I converting enzyme)
- DRD5 (dopamine receptor D5)
- ERBB4 (erb-b2 receptor tyrosine kinase 4)
- F2R (coagulation factor II thrombin receptor)
- GABRB3 (gamma-aminobutyric acid type A receptor subunit beta3)
- GAD1 (glutamate decarboxylase 1)
- GNAZ (G protein subunit alpha z)
- UTS2R (urotensin 2 receptor)
- MCHR1 (melanin concentrating hormone receptor 1)
- GRIA3 (glutamate ionotropic receptor AMPA type subunit 3)
- GSK3B (glycogen synthase kinase 3 beta)
- NRG1 (neuregulin 1)
- HTR3A (5-hydroxytryptamine receptor 3A)
- HTR6 (5-hydroxytryptamine receptor 6)
- HTR7 (5-hydroxytryptamine receptor 7)
- IGF1 (insulin like growth factor 1)
- IMPA2 (inositol monophosphatase 2)
- KCNN3 (potassium calcium-activated channel subfamily N member 3)
- KCNQ2 (potassium voltage-gated channel subfamily Q member 2)
- NCAM1 (neural cell adhesion molecule 1)
- P2RX7 (purinergic receptor P2X 7)
- PIP4K2A (phosphatidylinositol-5-phosphate 4-kinase type 2 alpha)
- VAMP2 (vesicle associated membrane protein 2)
- VAMP7 (vesicle associated membrane protein 7)
- TCF4 (transcription factor 4)
- TNF (tumor necrosis factor)
- TPH1 (tryptophan hydroxylase 1)
- TRPM2 (transient receptor potential cation channel subfamily M member 2)
- WFS1 (wolframin ER transmembrane glycoprotein)
- NR4A3 (nuclear receptor subfamily 4 group A member 3)
- SLC14A2 (solute carrier family 14 member 2)
- NR1I2 (nuclear receptor subfamily 1 group I member 2)
- HIP1R (huntingtin interacting protein 1 related)
- DCLK1 (doublecortin like kinase 1)
- MAGI1 (membrane associated guanylate kinase, WW and PDZ domain containing 1)
- GPR50 (G protein-coupled receptor 50)
- VAMP3 (vesicle associated membrane protein 3)
- CLOCK (clock circadian regulator)
- ABCG1 (ATP binding cassette subfamily G member 1)
- NR1H4 (nuclear receptor subfamily 1 group H member 4)
- HMGXB4 (HMG-box containing 4)
- TOM1 (target of myb1 membrane trafficking protein)
- UTS2 (urotensin 2)
- CUX2 (cut like homeobox 2)
- SYNE1 (spectrin repeat containing nuclear envelope protein 1)
- PRPF6 (pre-mRNA processing factor 6)
- DISC2 (disrupted in schizophrenia 2)
- DISC1 (DISC1 scaffold protein)
- GPR78 (G protein-coupled receptor 78)
- BFAR (bifunctional apoptosis regulator)
- PBRM1 (polybromo 1)
- PACC1 (proton activated chloride channel 1)
- SLC52A2 (solute carrier family 52 member 2)
- NPL (N-acetylneuraminate pyruvate lyase)
- MCHR2 (melanin concentrating hormone receptor 2)
- SHANK3 (SH3 and multiple ankyrin repeat domains 3)
- CHRFAM7A (CHRNA7 (exons 5-10) and FAM7A (exons A-E) fusion)
- TPH2 (tryptophan hydroxylase 2)
- PWAR1 (Prader Willi/Angelman region RNA 1)
- DAOA (D-amino acid oxidase activator)
- DAOA-AS1 (DAOA antisense RNA 1)

Disease: MAJOR AFFECTIVE DISORDER 9
UMLS: C2700440
